# Vasculature-macrophage

Organism: Homo sapiens
Source: Enrichr library Tabula Sapiens
Set type: marker genes of a cell type
Resource: https://tabula-sapiens-portal.ds.czbiohub.org/

Genes (100):
AHNAK ANXA1 APOE ATP5F1E B2M C1QA C1QB C1QC CCL3 CCL4 CCL4L2 CD163 CD74 CST3 CTSB CTSD CTSS CTSZ CXCL2 CXCL3 CXCL8 EEF1A1 EIF1 F13A1 FABP4
FOS FOSB FTH1 FTL GLUL GPX1 H3-3B HLA-DRA HSP90AA1 HSPA1A IER2 IL1B JUN KLF6 LYVE1 MRC1 MT-ATP6 MT-CO1 MT-CO2 MT-CO3 MT-CYB MT-ND1 MT-ND2 MT-ND3 MT-ND4
MT-ND5 NFKBIA OAZ1 PDK4 PLTP PTMA RNASE1 RPL11 RPL12 RPL13A RPL19 RPL28 RPL30 RPL32 RPL34 RPL37 RPL37A RPL39 RPL41 RPLP1 RPLP2 RPS11 RPS14 RPS18 RPS19
RPS2 RPS23 RPS24 RPS27 RPS28 RPS29 RPS8 S100A11 S100A4 S100A6 S100A8 S100A9 SELENOP SOD2 SRGN TMSB10 TMSB4X TNFAIP3 TPT1 TXNIP TYROBP VIM VSIG4 ZFP36 ZFP36L1
